# AAA codon-amino acid adaptor activity

Organism: Candida albicans SC5314
Source: Gene Ontology annotations
Aspect: molecular function
Evidence codes: ISM sequence model; ISS sequence or structural similarity

A triplet codon-amino acid adaptor activity that recognizes an AAA codon.

Genes annotated directly (7):
- tK(UUU)1 (tRNA-Lys): enables, ISM PMID:9023104
- tK(UUU)2 (tRNA-Lys): enables, ISM PMID:9023104
- tK(UUU)3 (tRNA-Lys): enables, ISM PMID:9023104
- tK(UUU)4 (tRNA-Lys): enables, ISM PMID:9023104
- tK(UUU)5 (tRNA-Lys): enables, ISM PMID:9023104
- tK(UUU)6mt: enables, ISM PMID:9023104; ISS PMID:15449175
- tK(UUU)7mt: enables, ISM PMID:9023104; ISS PMID:15449175

Identifier: GO:0033443
Parent terms: is a triplet codon-amino acid adaptor activity
